TE125T
Homo sapiens, Harmonizome dataset CCLE Cell Line Gene Expression Profiles

disease: rhabdomyosarcoma (Cell Line Ontology, CLO_0009289)

Set type: cell line
Association: gene-cell line associations by differential expression of gene across cell lines
Measurement: gene expression by microarray

High expression (335):
ASPN, KCNK2, LACC1, CMKLR2, MEDAG, MFAP5, PI16, STX12, ERCC6, LOC100507165, SOCS5, COX7A1, EBF2, CRLF1, PLAC9, LRRC71, ECM2, GREM2, KCNS2, NLRP10, SCRG1, LOC100505718, NEK7, ITGBL1, PRRX1,
SERINC1, HSPB6, ADH1B, HECW2, PXDC1, LOC100506929, TK2, ADAM33, SFRP2, GDF10, ANGPTL1, CLEC3B, PALM, FBXL5, CTIF, FAP, CACNB4, CLIC4, OLFM2, RGS7, SH3PXD2A, IFT20, SEPTIN11, CCIN, SHOC2,
CCDC80, IPO5, SETD7, GZMK, NPAS1, SCUBE3, COPZ2, PAPPA2, FGF2, JADE1, C11orf87, NGF, KCTD16, COMP, ZNF25, LINC00597, TEX36, SAMTOR, PEAR1, SGTB, RNF41, DDR2, STAM2, ASAP2, SNX25,
VEPH1, MN1, BST1, ZCWPW2, SLC35B3, FMN2, FGF7, FANK1, OST4, UACA, RAB5B, SH2D4A, ADH5, DDAH1, KLF4, FBLN2, RABGEF1, LOC100506725, DGKI, PARVA, SYNE1, C1orf198, PDE1C, GARIN2, AP4E1,
GPX8, ZBTB47, IGIP, MIR100HG, RPS6KA2, OSBPL8, CALM2, MAP1LC3B, BORCS7, DNAJB4, MYO1B, MSRB3, PRRX2, SLIT3, RHOJ, TMEM200A, MXRA7, OSR1, LOC100506431, STX2, ADCY4, PGRMC2, SERAC1, CDC37L1, PHACTR2,
GNPDA2, ADAMTS6, FBN1, IFIT5, MAMDC2, IL26, COQ10B, OPCML, EPHA5, PTGS1, RECK, DOK5, LMO7, PRPH2, PRR16, LINC00312, ASB1, PNMA2, ASNSD1, ZMAT3, THBS2, SH3BGR, RGS7BP, PGBD3, FIBIN,
ISLR, HYMAI, COL16A1, PLPP3, IRAG1, CALD1, LIMS2, PLPP7, WNT2, NRBF2, NFATC4, POSTN, LURAP1L, ABCA8, CHIC2, PTX3, SERPINB2, PKD2, INKA2, VGLL3, ARSK, PDCD1LG2, ATOSB, SLC35A5, RBMS3,
PTGIS, PLEKHA3, SAMD3, PEA15, LOC100132891, CBLN3, PIGK, SEPTIN7, AVEN, TBC1D23, TANGO6, PTAR1, RAB3GAP1, RNF11, MYCT1, FBLN5, SNX9, SCN9A, KCTD12, FOSB, SGMS2, LDB2, ANKRD37, DCN, YPEL5,
C1orf54, XG, TBCEL, CHURC1, COXFA4L2, SVEP1, SYNC, RAB23, FZD4, GPR176, SMCO3, TPM2, NIPSNAP3A, OSTC, OLFML1, FAM20B, KATNBL1, DCUN1D4, FHL2, HSPB2, PRG4, CALCOCO1, MYL5, ZSCAN26, RSU1,
ABCA9, CYBRD1, MMAA, PPP1R3C, WBP1L, TNS1, FERMT2, SNX6, KY, LNPK, UBE2E2, DPYSL2, ASAP3, ADGRD1, FGF1, CMPK1, FXYD1, DACT1, APPL2, ENG, KRT34, B4GALT4, TAGLN, ELN, TMEM263,
SLC36A1, APCDD1L, BPGM, INPP5A, FAM149B1, ABI3BP, ADRA2C, LTBP2, CD59, DCAF6, HCFC2, RPS27L, CACNA1C, C1orf53, SLC30A4, TRIOBP, OXTR, CAVIN1, SFRP4, CALHM2, RGS4, UTP25, IGFBP4, STX7, CARMN,
LRRC32, ADD3, ANXA2P2, MYL12A, OGN, UGP2, CD248, ADPRM, NAALADL1, FAM43A, DCTN1, ALPK2, COL3A1, CCDC110, ROR1, LINC02880, USP53, MTHFD1L, ACVRL1, ZNF365, YIPF5, ADGRL4, LOC648691, EVA1B, C1R,
COL5A1, ANXA2P1, FHL1, ACAN, LRRN4CL, ATP6V0E1, FAM177A1, MICAL2, COL6A2, PSAT1, ARPC5, CEACAM19, PEAK1, DPH3, MEOX2, TMEM132D, UGGT2, REXO2, PHLDB1, PCGF5, PAFAH1B1, RNF180, ANKRD6, CAVIN3, RRAS,
PLCL1, STAT1, STGC3, ADAM12, ALDH1L2, PHETA2, EN1, HAPLN3, TNFRSF11B, MYOZ2

Low expression (448):
RHPN1, HCG27, APC2, TMEM94, TCOF1, DBF4B, BATF2, TUBA3C, BTK, SNRNP200, TTLL4, CSTF3, KHDRBS1, GUSB, TMEM177, PPT1, SAPCD2, FZD5, CNNM4, EFNA2, DENND4B, SAMSN1, RAB3D, ATP2B2, C1orf105,
POU3F2, TMTC4, LGALS2, IL20RA, CHD4, CLCA4, TULP1, MTFP1, GTF3C2, GSX1, ALDOB, SNRPA, RBM14, TAF4, CELF5, CD72, LOC100505985, DDX27, RORC, APOB, HOXD10, EFTUD2, S1PR4, RAE1, RND2,
SON, SF3A1, PAFAH1B3, NOC4L, REPIN1, ILF3, APOBEC1, CLASRP, NRM, GNAZ, IGHV3-73, STRBP, HDAC1, ZNF696, ADGRF1, UBAC2-AS1, IBSP, UBAP2, SLC52A1, SCP2D1, ADM5, CHERP, CLPB, HYDIN, ARF2P,
KMO, KRT24, MAP3K11, CRISP3, PFAS, COX5A, ANP32A, LBR, PDCD1, MLXIPL, CTAG2, CHRNA5, CAD, TMEM266, UNC45B, TRIM24, TAF1C, CYP4F22, XRCC3, PRR12, SART3, PRPF6, RBP4, OPRD1, TONSL,
TTC28-AS1, KNOP1, PERM1, HOXB1, SLCO4C1, LRP8, HCG9, CORO7, RNFT2, LOC100652824, PIM3, LOC100507316, LINC01555, SRSF2, MSI2, SNHG20, ATP23, ZC3H3, CTSW, ABCB7, ANKHD1, HOXC12, QSOX2, TTI1, COASY,
MCM3AP-AS1, SLC5A6, GCN1, HGC6.3, GOT2, SEMA4B, CFAP100, KHDC4, CLCN2, LPCAT3, C9orf57, DNAH9, ACVR2B, MED25, CIMAP3, LRRC8B, PIGC, CEP72, PHKG2, PWP2, CLUH, KHSRP, SPINDOC, NELFA, GEMIN5,
LSMEM1, CNIH3, SECISBP2, CLYBL, KIF13B, BRAT1, BPIFB1, MCM2, SNHG10, ARL11, YTHDF2, USP10, TBX6, RUVBL2, ABHD3, GEMIN4, ATIC, STXBP2, ADRA1B, GPR88, UBE2O, GOLGA2P5, SPDYA, ANKRD31, MMP7,
NUP205, ADGRL3, ITGB2, PLAAT2, MOGS, TTF2, TUFM, C1QTNF12, GTF3C1, NHERF1, GRID2, CEP131, TOP1, PIGU, PLVAP, DUS1L, SLC25A10, IDH1-AS1, SHMT1, GTPBP3, PPIF, SF3B2, SRRT, PRPF19, CYP4F12,
HTR4, NUP62, BRS3, NOP56, FOXP4, ANKRD13B, LOC100506557, SEMA3B, ZSCAN5A, CYRIB, ZC3H4, SLC35F2, DUSP9, FKBP6, PASK, GTF2I, H4C2, ACADS, TJAP1, POLR2A, CBLIF, MDC1, ZMYM3, C1orf56, TCF20,
CRYBA2, MCM7, AKAP5, CLNK, KRT40, CIMIP1, DLGAP3, HIGD1B, TMEM131, OSM, FMO1, CDT1, TMEM192, DDX39A, ALX1, DBNDD1, SLC34A1, GPC2, PPP1R1B, SF3B3, NEU4, SLA2, PARP1, RSBN1L, ZNF207,
H2AC17, URB2, SCRIB, TMEM161A, COMTD1, XRCC1, LOC100507513, TMEM79, ADNP, AIFM1, GP5, KCNE2, RBP2, SRRM2, PTBP1, DPYSL5, MTHFD1, MCM9, CETP, TRAF2, RBM10, PPP1R35, TADA1, ISOC1, STIP1,
POLD1, PARD6A, ABCA7, ZMYND15, C11orf71, CNOT3, DHRS13, RHAG, PELP1, TFRC, CEP95, TCEAL2, TMEM186, SLC68A1, MARCHF9, PACC1, SLC43A2, TMEM69, DARS2, ALG3, MDH2, DNMT1, GPRIN1, LAS1L, MTMR4,
PCDHB13, MYO15A, HOXA6, ACTN2, RCE1, NFKBIE, EZR, LIPF, GLA, CCNF, U2AF2, OR5E1P, TMEM209, TM7SF2, SYNGR2, LRRN1, DAZAP1, UPB1, FCGR3B, AFAP1-AS1, TRABD, LDHC, USP42, GSTA3, TIGD1,
C1QTNF7, RAB3C, MYOD1, PIK3R4, LRRC45, RAB11FIP1, USP54, IHH, DEFA5, BRCA1, FBL, TRIM11, CACTIN, NRG3, ZNF653, SSTR5, UPF3B, METTL25B, ADAMTS9-AS1, NUP160, CHRNB2, TSPO2, CDCA7, C1orf159, CPNE9,
APLN, PM20D2, AKAP1, B4GALT3, MAP3K21, JMJD7, LAPTM5, KIFC2, WSCD1, LILRA2, GKAP1, SAP130, CPXM1, TOP1MT, MTMR8, UVRAG-DT, DDX23, TIGD3, BANP, CCDC86, RAI1, NKRF, ITGB7, SF3A2, MED24,
GINS3, PRMT8, HNRNPM, PGD, SLC25A13, CCDC121, DQX1, GTF3C5, TPD52, ZBTB7C, TTC32, LOC93432, POU3F4, RMI2, CPT2, TIGD5, TCERG1, RRP1B, BCL2L10, NOLC1, DEFB119, ELAVL3, IGLV6-57, UBXN10, TDRP,
CCNB2, LINC01551, TTLL12, CLN6, FAM217B, BAZ2A, CNNM3, RFC4, PRPSAP2, PDHA1, ILF2, MIXL1, RABL6, PTCH2, NELFCD, C6orf136, SACK1E, RCL1, CFAP161, FLVCR1, POLR1B, TMEM223, PRPF8, AATF, CRACDL,
KCNC2, HCG4B, MORN1, CLEC10A, UTP18, DPP3, IQCC, NGB, HNRNPD, LARS2, HUS1B, HOXB5, DNAAF5, OR10J1, LOC100506289, NMUR2, AMBRA1, DDX11, BPHL, CHAF1A, TSEN54, DHCR7, FLJ32790
